# SAC6

Organism: Saccharomyces cerevisiae
Source: YeastEnrichr library PPI Hubs BioGRID 2018
Set type: interaction partners of the named gene

Genes (65):
ABP1, ACT1, ARC15, ARC40, ATG1, ATG18, ATG8, ATG9, BFR1, BNI1, CAP2, CDC28, CHS5, CMD1, DHH1, ESA1, ESP1, FAA4, FPR1, GRX3, HMT1, HRD1, HSP104, HSP42, LAS17,
MDH1, MSS51, NAB2, NUP145, PEP4, PGK1, PMT1, PPN1, PRP6, RAD1, RAD23, RFA1, ROT2, RPL27A, RPL38, RPN1, RPN10, RPN11, RPS19A, RPS4A, RPT5, RVS167, SAT4, SBP1, SGT2,
SPB4, SPT10, SPT21, SRS2, SRV2, SSB2, SUP35, TEF1, TIF2, TOM1, TOR1, TOR2, TRR1, UBC, YPK1
